GO term: mismatch repair
Species: Nakaseomyces glabratus CBS 138
Database: Gene Ontology annotations
Description: A system for the correction of errors in which an incorrect base, which cannot form hydrogen bonds with the corresponding base in the parent strand, is incorporated into the daughter strand. The mismatch repair system promotes genomic fidelity by repairing base-base mismatches, insertion-deletion loops and heterologies generated during DNA replication and recombination.
Identifier: GO:0006298
Synonyms: MMR
Parent terms: is a DNA repair
Child terms with annotated genes: mismatch repair involved in maintenance of fidelity involved in DNA-dependent DNA replication (1)
Aspect: biological process
Evidence codes: IEA electronic annotation

Genes annotated directly: acts upstream of or within, IEA (4):
- CAGL0F02167g
- CAGL0L11726g
- CAGL0K08932g
- CAGL0I03586g

Further genes annotated to more specific terms (1):
- CAGL0J10208g
